BNC2 (basonuclin zinc finger protein 2)
Homo sapiens, ChEA3 tissue library, colon

Content: genes co-expressed with the factor in samples of this tissue

Co-expressed genes (300):
PRUNE2, AC005588.2, EPHA6, METTL24, SETBP1, RNF150, LMO3, SVIL, DMD, STON1, SCN7A, PDZRN3, FOXP2, MAB21L2, NT5DC3, CACNA1C, ASB5, AC004076.9, PGM5, FBXO32, TGFBR3, TNS1, ZEB1, SORBS1, FAT4,
MAMDC2, RPL36P19, LRCH2, CACNA2D1, ARHGAP10, LPP, SLC8A1, MESTP1, RP11-358D17.1, PDZRN4, NECAB1, KIAA0408, KCNMA1, PRDM6, DIXDC1, NIBAN1, AC002366.3, KANK2, RNF180, PPP1R12B, PALLD, GTF2A1L, FILIP1, AC013461.1, CAB39L,
RP11-315D13.1, MYOCD, MYLK, HIPK3, MTND4LP9, PTCHD1, ELOBP3, MEIS1, AMOTL1, JCAD, PEG3, MICU3, ANK2, ZCCHC24, GUCY1B1, DDR2, GUCY1A1, RP11-556G22.1, LRFN5, TBC1D1, ATP2B4, HDAC4, AKT3, SYNPO2, SLMAP,
COL21A1, CSRP1, RSPO2, SYNM, CCBE1, MSRB3, FERMT2, PBX1, EPHA7, STARD9, DPP6, GALNT17, ARHGAP6, PGR, RAB23, ABCA6, NRXN3, RNF217, CDON, RASSF8, PTGIS, SYDE2, LONRF2, STAC, HLF,
CLIP4, PARD3B, ABCA1, RP1-27C22.1, PDLIM3, TACC1, PCDH7, NFIA, DIP2C, ITGA7, CFL2, STARD13, LHCGR, MTCL1, PPP1R12A, CYP4A44P, SAMD4A, ATP1A2, ANTXR2, POPDC1, LAMA2, LMOD1, LOC100421166, ADCY5, CPED1,
TMTC2, ITGA1, ITPR1, PDE5A, TACR2, FBXO30, HCFC2, RYR2, RERG, PRICKLE2, SLIT2, FABP7P1, ZNF208, ROR2, NCAM2, CILP, RYR3, SORBS2, MPDZ, PLCB1, PLN, ARF4P4, SEMA3C, IRAG1, RBPMS,
LRIG1, PRKG1, HYDIN2, PKD2, NEXMIF, ADH1B, HSPB8, TLN1, PYGO1, WWTR1, ADCYAP1R1, PCDHGB9P, NLGN1, CHRDL1, SPARCL1, PARVA, PTGER3, ANGPTL1, PIK3R1, PBX3, RP11-114M1.3, ZBTB47, FYCO1, JPH2, CDH19,
SMTN, ACACB, MITF, RP11-346E8.1, CASQ2, ARHGEF26, RUNX1T1, BOC, CLIP1, SPART, ACTG2, CTB-56J15.1, PDE3B, AC004945.1, ACTA2, TAGLN, PDE4D, DNAAF9, AC002429.4, LSM1P1, RP11-208G20.3, KLF9, AHNAK2, PRKAA2, ZBTB16,
CACNA1H, ZNF652, MEIS2, ASB2, ZNF25, PURA, RASL12, AGTR1, MAPK4, TNC, CHRM2, CLMP, APLF, PDGFRA, KCNN3, CSPG4, CNN1, OLFML2A, AC019070.1, RBMS3, FLNC, NBEA, RPL7L1P9, ZNF354C, PRELP,
GAS1, SPEG, TMEM252, PLEKHH2, FAM13B, NPTX1, TRBV26OR9-2, SHISAL1, DES, MGP, STAB2, KATNAL1, DYNC2H1, ANKS1B, CNR1, HAND2, PLCL1, ZNF853, CCDC69, MBNL1, DISP1, TPM1, DCHS2, LSAMP, CTBP2P5,
RP11-588D3.1, EPM2A, KCNA5, TSPYL5, GASK1A, PCMTD1, AP000857.2, MXRA7, THBS4, CPXM2, TNXB, CAMK2G, RANBP3L, PTBP2, ZHX3, ADARB1, JMY, EML1, PLPP7, DSTN, CACNB2, FHL1, POPDC2, PLCD4, REEP1,
RP11-494I9.1, RAB9B, MACF1, MASP1, SCHIP1, BMPR1A, RPL39P29, PCDHGA9, LDB3, TWIST2, MTURN, RP11-795J1.2, AKAP6, C3orf70, FRY, DPYSL3, NAV2, DZIP1, GPX3, SCAND3P1, OR8S21P, NACC2, SCMH1, PER3, MYOM1
